GO term: voltage-gated calcium channel complex
Species: Xenopus tropicalis
Database: Gene Ontology annotations
Description: A protein complex that forms a transmembrane channel through which calcium ions may pass in response to changes in membrane potential.
Identifier: GO:0005891
Synonyms: voltage gated calcium channel complex; voltage-dependent calcium channel complex; voltage-sensitive calcium channel complex
Parent terms: is a calcium channel complex; is a plasma membrane protein complex
Child terms with annotated genes: L-type voltage-gated calcium channel complex (3)
Aspect: cellular component
Evidence codes: IBA biological aspect of ancestor; IEA electronic annotation; ISS sequence or structural similarity

Genes annotated directly (1):
- stac3 (SH3 and cysteine rich domain 3): part of, ISS

Genes annotated directly: part of, IEA; IBA (7):
- cacnb4 (calcium channel, voltage-dependent, beta 4 subunit)
- cacna1i (calcium channel, voltage-dependent, T type, alpha 1I subunit)
- cacna1h (calcium channel, voltage-dependent, T type, alpha 1H subunit)
- cacnb1 (calcium channel, voltage-dependent, beta 1 subunit)
- cacnb2 (calcium channel, voltage-dependent, beta 2 subunit)
- cacna1g (calcium channel, voltage-dependent, T type, alpha 1G subunit)
- cacnb3 (calcium channel, voltage-dependent, beta 3 subunit)

Genes annotated directly: part of, IEA (9):
cacna1a, cacna1b, cacna1c, cacna1e, cacna1f, cacna1s, cacng1, cacng2, cacng4

Genes annotated directly: part of, IBA (4):
cachd1, cacna2d2, cacna2d3, cacna2d4

Further genes annotated to more specific terms (2):
cacna2d1, cacng6
